GO term: regulation of mitochondrial mRNA stability
Species: Arabidopsis thaliana
Database: Gene Ontology annotations
Description: Any process that modulates the propensity of mitochondrial mRNA molecules to degradation. Includes processes that both stabilize and destabilize mitochondrial mRNAs.
Identifier: GO:0044528
Parent terms: is a regulation of mRNA stability
Aspect: biological process
Evidence codes: IBA biological aspect of ancestor; IMP mutant phenotype

Genes annotated directly (2):
- AT1G06710 (Tetratricopeptide repeat (TPR)-like superfamily protein): acts upstream of or within, IMP PMID:23658225
- RAP (RAP): involved in, IBA
